# negative regulation of protein serine/threonine kinase activity (GO:0071901)

Organism: Caenorhabditis elegans
Source: WormEnrichr library GO Biological Process AutoRIF Predicted zscore
Set type: genes predicted for the term from their co-expression with genes already linked to it

Genes (200):
aex-3, afd-1, ags-3, atf-6, atg-2, attf-4, baz-2, bet-1, bet-2, bug-1, C05E11.3, C06B8.7, C16H3.3, C17H11.6, C24A8.6, C34F6.9, C35E7.4, C52B9.8, cbp-1, cdc-14, ceh-20, ceh-6, chd-3, chd-7, che-3,
cit-1.2, ckr-2, cls-3, cnt-2, coh-1, cpna-5, cst-1, daf-1, daf-19, daf-3, daf-5, dct-1, ddr-2, dgk-3, din-1, dip-2, dlg-1, dop-5, dpy-21, dpy-22, dpy-27, dsh-1, ebax-1, egl-27, egl-30,
ehs-1, elks-1, epc-1, epg-7, epn-1, F10E7.9, F26F12.3, F28C1.3, F33G12.6, F38B7.3, F39C12.1, F46H5.4, F52G3.1, F53A2.9, F54C8.6, F57A8.1, F57G12.1, F58D5.5, fkh-7, flcn-1, fmil-1, frm-7, gei-4, gei-8, gid-2,
gpa-7, gpb-1, grk-1, hda-4, hlh-30, hmr-1, hpk-1, ist-1, jmjd-3.1, K05F1.6, K09F5.6, K10C3.4, kal-1, klc-2, kpc-1, ksr-1, ldb-1, let-19, let-526, let-607, lgg-2, lgl-1, lin-17, lin-59, lin-66,
lrk-1, M02E1.1, M03C11.1, M163.1, madd-2, magi-1, magu-2, mapk-15, mbk-2, mig-10, mig-15, mig-38, miz-1, myrf-2, nca-2, ncl-1, ncx-3, ndrr-2, nhl-3, nhr-1, nhr-25, nhr-4, nhr-46, nlr-1, nrx-1,
nsy-1, obr-3, ogt-1, olrn-1, pac-1, pde-3, pef-1, pha-4, pkc-1, pkn-1, plc-1, plx-1, plx-2, pmk-2, pptr-1, pqn-41, pqn-80, ptp-1, ptp-3, puf-9, R04E5.8, rgs-1, rgs-6, rig-1, rpm-1,
sam-10, sax-3, scd-1, sea-2, sek-1, ser-3, set-16, skr-19, sma-9, snx-27, sop-2, sor-1, spat-3, spc-1, sqst-1, sup-37, swan-2, syd-2, T01D3.3, ten-1, toca-1, tol-1, trk-1, unc-10, unc-103,
unc-108, unc-16, unc-2, unc-26, unc-33, unc-34, unc-44, unc-51, unc-70, unc-73, unc-80, unc-84, vab-3, W03G11.4, W06H8.6, wdfy-3, wnk-1, Y32H12A.8, Y39G10AR.11, Y43F8C.3, Y54G2A.26, Y97E10AR.1, zag-1, ZC443.3, zfp-1
